Organism: Homo sapiens
Source: Harmonizome dataset MiRTarBase microRNA Targets
Set type: microRNA
Association: target gene-microRNA associations from low-throughput or high-throughput microRNA targeting studies
Measurement: association by data aggregation

Genes (400):
SLC6A8, SPEN, IGF2BP1, DNAJC7, PPM1G, AKT2, KAT6A, AUP1, PKM, LMNB2, EWSR1, YWHAB, STK33, VAV2, BRD7, ZNF696, TTC3, ZNF473, LETM1, PCMT1, KLRG1, HMCES, LGTN, UBE2O, TSFM,
GLYR1, CHD4, FRAT1, TPRKB, ERO1B, TSPYL1, RPS6KB1, SBF1, NACA, ZNF687, NHSL1, TMEM120B, TAF5L, TUBA1A, RNF10, KIAA0586, BCLAF1, HNRNPL, AGGF1, TFG, HGS, BRPF3, EIF1AD, SYNPR, SUPT16H,
RARS1, CCND2, CCDC117, UQCRC1, DLC1, CCAR2, IPO5, RASL10B, CLEC5A, FNDC3A, IGHMBP2, SRP9, ANKRD52, SLC38A1, ABR, SCAF8, NUCKS1, FIP1L1, UTP18, PSMC4, KDM3B, TNFRSF13B, ASH1L, SRSF4, TAF15,
ARNT, PDE12, YARS1, AKAP12, AAMP, HSPA2, DHX57, GLUL, ATXN1, ZNF593, TTLL4, AP2A2, ISG20L2, VIRMA, MDC1, ARL6IP1, DDX21, WDR62, HSD17B10, IP6K1, MYH9, CUX1, SMARCA5, USP7, SH2B1,
BAP1, EXOC5, WDR43, ZMIZ2, MFHAS1, PIP4K2C, PDHA1, ARFGEF1, RNF181, PARP4, PABIR2, ZNF792, KBTBD7, YWHAE, SETD5, GSG1, CWC22, HUWE1, PIGS, SLC20A2, HSPA1B, HMGB1, CCDC43, KDELR1, PHACTR4,
KPNB1, EPB41, GSK3B, WASF2, AP1M1, CEP152, SF3B2, EML4, HERC2, DNMT1, VAPB, FLAD1, FKBP4, TRIM25, DCTN3, LIMCH1, BEX3, SNRPC, EMILIN3, ATP6V1B2, LCOR, PDAP1, TUBA1C, POM121, YDJC,
ELAC2, STIM2, ZNF629, COPB2, TIMM10B, IPO4, BCDIN3D, KLHDC3, BRD4, PDIA4, ACTG1, PANK2, SDHC, OVCH2, CLN3, HMGA1, SCARB1, VPS54, ITM2C, MSH6, CDC25A, VCPIP1, EML5, UBXN7, RAB10,
EXPH5, AGO1, TCAF1, NAP1L1, VOPP1, CD99, PRRC2C, HADHA, AMMECR1L, CHD7, UBE2D3, GEMIN5, SRCAP, ANXA6, EIF3C, ZBTB10, EIF4A3, HNRNPA2B1, TRAPPC11, ITPR3, DDX31, TARS1, ARL2, RPL36A, P3H4,
CKAP4, APPL1, BRF1, EPB41L3, HNRNPH1, PSMD10, HDLBP, GIGYF1, ERBIN, ZDHHC7, CFL1, NUS1, SH2B3, DCAF8, CLSTN3, HIPK1, EXOC4, MYH14, ARHGEF2, GOLM1, CANX, MVB12B, PEA15, RAB21, CBX1,
HIRA, ASH2L, MBD3, TMEM94, RRM1, ZC3H7B, JPT2, ECI2, NUCLEOLIN, AP2B1, GMEB2, UBR4, PI4KB, TRAK2, MT-ND6, IFT54, BASP1, RPL13A, BPTF, GTF3C5, KHNYN, CDC42EP1, ZNF134, YWHAZ, ECM2,
KIFC1, NSF, CADM1, P4HA1, NHERF1, PSMD11, RBM8A, ITPR2, MPI, SET, KANSL3, NUP50, ZHX3, SPAG5, MOGS, ARGLU1, ANP32B, EIF3B, CDC123, ZBTB18, CTDSPL2, PBX1, TXLNA, HDDC2, ZRANB2,
SYNCRIP, WDR33, BNIP2, TIMELESS, PRMT1, MAGED2, GAPDH, ACLY, WNK1, SUMO1, SPAG9, ANP32E, PBRM1, HELLS, PNN, F2R, HIRIP3, CUL4B, LRRFIP1, CMYA5, XRCC6, ATG4A, LIMA1, COL6A1, THRAP3,
FAM216A, NCK2, ZBTB38, ARID1A, RAB5B, ATP5F1A, RLF, PRPF38B, COL18A1, CNBP, AIFM1, NUDT5, TUBA1B, RHOT1, SSH1, THOC2, WDR1, RPL22, ARHGDIA, EEF2K, AGPAT4, DBN1, TRIM28, H1-4, PRKAG1,
RPL7L1, GPD2, ENSA, KIF1C, PTPRK, SNRNP200, KPNA6, SCRIB, DOCK5, VPS53, SND1, HTATSF1, FAABTP, DENR, HSP90AB1, PLEKHB2, URGCP, GNAI2, PRDM1, TCERG1, CCDC137, HNRNPK, RPL19, KHDRBS1, LY6E,
WDR4, CAPN7, SEPTIN2, FBRS, PRRC2B, CDK11A, CCT7, TBC1D9B, PRRC2A, LARP1, LTN1, SLC48A1, MKI67, ACAA1, MLLT6, ADAMTS1, CATSPERG, SNRPF, NRAS, LRPPRC, ANK2, SYAP1, C1orf115, PROCR, STK24,
NELFCD, LBX2, EIF4EBP2, MAZ, SHCBP1, BAZ2A, ADCY9, ARFIP1, ATP5ME, CRAMP1, TTL, CTIF, TSC22D3, DDX6, OLA1, TP53BP2, AACS, NOAZFP, FASN, FBH1, NOMO3, H2BC21, XPO4, GNL2, SLC5A3

Gene set: hsa-miR-877-3p
Link: http://mirtarbase.mbc.nctu.edu.tw/php/detail.php?mirtid=MIRT036805
